hyperphosphatasia with impaired intellectual development syndrome 5
Mus musculus, Alliance of Genome Resources disease annotations

A hyperphosphatasia with impaired intellectual development syndrome that has material basis in homozygous or compound heterozygous mutation in the PIGW gene on chromosome 17q12.

Identifier: DOID:0070432
Synonyms: glycosylphosphatidylinositol biosynthesis defect 11; GPIBD11; HPMRS5; HYPERPHOSPHATASIA WITH INTELLECTUAL DISABILITY SYNDROME 5; Hyperphosphatasia with Mental Retardation Syndrome 5; PIGW-RELATED CONDITION
Parent terms: is a hyperphosphatasia with impaired intellectual development syndrome; is a Glycosylphosphatidylinositol Deficiency
Evidence codes: IEA electronic annotation

Associated genes (1):
- Pigw (phosphatidylinositol glycan anchor biosynthesis, class W): implicated via orthology, IEA based on PIGW (Hsa)
